Organism: Homo sapiens
Source: Harmonizome

PMC196255__F1a: IRS1, IRS2, IRS4, MTOR, PDK1, PTEN
  Control of cell number by Drosophila FOXO: downstream and feedback regulation of the insulin receptor pathway (Pathway Figure Optical Character Recognition, )
PMC2631376__F3: AGRP, FAS, NPY, POMC
  Hypothalamic Malonyl-Coenzyme A and the Control of Energy Balance. (Pathway Figure Optical Character Recognition, )
PMC2515306__F1: APC, GSK3B, LRP5, LRP6, TEF
  Wnt signaling pathway and its inhibition by AB aggregates (Pathway Figure Optical Character Recognition, )
PMC2640984__F3: DNA2, FEN1, PIF1
  Distribution between short and long flap removal pathways (Pathway Figure Optical Character Recognition, )
PMC2692221__F1: GRP, MPG, OGG1, PCNA, POLB, XRCC1
  BER subpathways for damaged bases and DNA strand breaks (Pathway Figure Optical Character Recognition, )
PMC1761701__F10: LACRT, LPA, MTOR, SDC1, STIM1
  Proposed model of lacritin mitogenic signaling pathway lacritin signaling suggested by data outlined in the text (Pathway Figure Optical Character Recognition, )
PMC2039930__F7: GSK3B, MAX, MYC
  Signal transduction pathways involved in Ha-ras-mediated AEG-1 induction (Pathway Figure Optical Character Recognition, )
PMC2647860__F7: CDC25A, CDC25B, CDC25C, PLK1
  p53, Cyclin-dependent Kinase and Abnormal Amplification of Centrosomes (Pathway Figure Optical Character Recognition, )
PMC2258989__F6: IRS1, MTOR, PI3
  Schematic presentation of the signaling pathway induced by HCV core protein for insulin resistance in human hepatocytes (Pathway Figure Optical Character Recognition, )
PMC1899986__F8: CDC34, CDK2, CUL1, CUL3, RBX1, SKP1
  A model for cyclin E degradation regulated by two E3 ligases (Pathway Figure Optical Character Recognition, )
PMC2613484__F3: LTBR, RELB, VCAM1
  Targeting lymphocyte activation through the lymphotoxin and LIGHT pathways (Pathway Figure Optical Character Recognition, )
PMC2796930__F7: OLIG2, SHH, SOX9
  FGF-receptor signalling in the generation of hindbrain neural cell diversity (Pathway Figure Optical Character Recognition, )
PMC151255__F5: ABI1, ABI2, ABI3, GIN1
  Sugar Sensing and Signaling in Plants (Pathway Figure Optical Character Recognition, )
PMC2570709__F1: GSK3B, WNT1, WNT11, WNT3A, WNT4, WNT5A
  Rogue proliferation versus restorative protection: Where do we draw the line for Wnt and Forkhead signaling? (Pathway Figure Optical Character Recognition, )
PMC2692251__F2: SHE, SON, SOST
  HuR and/or AUF1 differentially regulate mRNAs encoding cell cycle and Erk1/Erk2 Mapk signaling-related genes in MCT-1-transformed cells (Pathway Figure Optical Character Recognition, )
PMC2584165__F2: APC, CDH2, LRP5, LRP6, MITF, TYRP1
  Highly simplified diagram of signaling pathways involving Beta-catenin that may be relevant for RPE cell morphogenesis and susceptibility to age-related oxidative stress (Pathway Figure Optical Character Recognition, )
PMC1599931__F1: EIF4E, MTOR, PDK1, RHEB, RICTOR
  Phosphatidylinositide 3'-OH kinase/Akt/mTOR signaling pathway (Pathway Figure Optical Character Recognition, )
PMC3216677__F1: EGF, EGFR, TF
  Proposed estrogen receptor (ER)-activated signaling pathways involved in vasodilation (Pathway Figure Optical Character Recognition, )
PMC3170587__F2: CBLC, CREM, CRK, LCK, SRC
  Microenvironmental genomic alterations reveal signaling networks for head and neck squamous cell carcinoma. (Pathway Figure Optical Character Recognition, )
PMC151822__F2: ATF4, ATF6, TRAF2
  Signaling UPR-mediated cell death (Pathway Figure Optical Character Recognition, )
PMC108887__F9: CD4, CD5, FYN, LCK
  The CD5-induced signaling pathway, which is mediated by PI 3-kinase and Vav, resulting in the activation of Rac1 (Pathway Figure Optical Character Recognition, )
PMC2916406__F7: ATM, ATR, CDK1
  New model for a novel role of p38 MAPK in the DNA damage response in cancer cells (Pathway Figure Optical Character Recognition, )
PMC3160197__F1: EGF, EGFR, MTOR
  Crucial role of EGF signalling augments healthy lifespan in worms (Pathway Figure Optical Character Recognition, )
PMC3177572__F6: PIAS1, SENP1, SUMO1
  Schematic diagram summarizing the bidirectional role of PIAS1 in regulating JNK-dependent oxidative stress responses (Pathway Figure Optical Character Recognition, )
PMC2757699__F1: FAS, HK1, HK2
  Metabolic fate of the 13C-label from [1-13C]-glucose (Pathway Figure Optical Character Recognition, )
PMC3205804__F2: ATG13, IMPACT, IRS1, MTOR, RHEB
  From a physiological point of view, exfoliated epithelial cells resulting from nutritional induction or mild stress are in anoikis by activating a survival mechanism partly using the molecular paths of macroautophagy (Pathway Figure Optical Character Recognition, )
PMC2788021__F3: CLOCK, NAMPT, SIRT1
  A model for torpor induction in mammals that links reduced availability of food in the environment with the energy status of the cell, the mammalian circadian clock, and response to oxidative stress (Pathway Figure Optical Character Recognition, )
PMC2921082__F4: GSK3B, IRS1, IRS2, MTOR, TSC1, TSC2
  Dual regulation of fuel metabolism and cell viability by adenosine monophosphate-activated protein kinase (Pathway Figure Optical Character Recognition, )
PMC2939393__F1: ALAS2, FECH, FES, IBA57, PDC
  The Fe-S biogenesis proteins, ISCA and C1orf69 (Iba57 homologue), may impact heme synthesis by affecting the production of succinyl-CoA, a substrate of heme synthesis (Pathway Figure Optical Character Recognition, )
PMC3159301__F1: GC, IRS1, VASP
  Pathways involved in platelet hyperreactivity in DM patients and therapeutic targets (Pathway Figure Optical Character Recognition, )

Collection: PFOCR Pathway Figure Associations 2023
